Organism: Mus musculus (genes given as human orthologs)
Source: Harmonizome dataset MPO Gene-Phenotype Associations
Set type: phenotype
Association: gene-phenotype associations from phenotyping studies of knockout mice
Measurement: association by various assays depending on phenotype

Genes (471):
ACAN, ACP2, ACP5, ACTA1, ACVR1, ACVR2B, ADAMTS6, AFF3, ANKH, ANKRD11, ANKRD13A, ANP32B, ANTXR1, APAF1, ARHGAP1, ARID4A, ARID5B, ARL4D, ARL6IP5, ARPC2, ASXL1, ASXL2, ATP7A, ATPAF2, ATR,
ATXN1, ATXN1L, ATXN7, AXIN1, BAG3, BARX2, BMAL1, BMP4, BMP5, BMP7, BMPER, BMPR2, BRDT, BTG2, BUB1B, CACNA1S, CACNA2D2, CACNB1, CASK, CASR, CBFB, CBX2, CBX5, CCN2, CCN3,
CCR10, CDC14B, CDK5RAP2, CDKN1C, CDO1, CDX1, CDX2, CDX4, CHAT, CHD2, CHRD, CHRNA1, CHST11, CHUK, CISD2, CLCN1, CLCN3, CLCN5, CLEC3B, CLP1, CLU, CNP, CNTNAP1, COA5, COL10A1,
COL12A1, COL1A1, COL1A2, COL2A1, COL5A2, COMMD3-BMI1, CPAP, CREB3L1, CREBBP, CRKL, CRTAP, CTSK, CYP26A1, DACT1, DCHS1, DEAF1, DHRS3, DLL1, DLL3, DMD, DMRT2, DNAAF3, DNAH11, DNM3OS, DNMT3B,
DSCAM, DSCC1, DUSP3, DUSP4, DVL2, DYM, E2F6, EFEMP1, EFNA1, EGR3, EHD1, EIF2AK3, ENPP1, EPCIP, EPG5, EPHA2, ERCC1, ERCC2, ESCO1, ESR1, EVC, EWSR1, EYA1, FAM20C, FAT4,
FBN1, FBXO45, FGF18, FGF23, FGF3, FGF9, FGFR1, FGFR2, FGFR3, FGFRL1, FKBP8, FLNB, FOSL2, FOXC1, FOXC2, FSHR, FST, FSTL1, FTO, FUOM, FZD9, GAA, GAS1, GATM, GDF11,
GGT1, GLG1, GLI2, GLI3, GLRB, GNAI3, GNPTAB, GPR87, GRHL3, GRM1, GSC, GTF2IRD1, HAPLN1, HAT1, HDAC2, HDAC4, HELLS, HES7, HHAT, HIP1, HOXA10, HOXA11, HOXA3, HOXA4, HOXA5,
HOXA6, HOXA9, HOXB13, HOXB2, HOXB3, HOXB4, HOXB5, HOXB6, HOXB8, HOXB9, HOXC10, HOXC13, HOXC4, HOXC6, HOXC8, HOXC9, HOXD1, HOXD10, HOXD11, HOXD13, HOXD3, HOXD4, HOXD8, HOXD9, HS2ST1,
HSPG2, HYAL2, HYDIN, IDUA, IFT38, IGF2, INHA, INS, IRAK3, IREB2, IRF6, ITGA7, ITGB1, ITGB1BP1, ITPK1, JAG2, JMJD1C, KAT14, KAT2A, KAT6A, KDM4B, KDM7A, KIAA1217, KIF1B, KL,
KMT2A, KMT5B, KY, LAMA2, LARGE1, LASP1, LBR, LFNG, LMNA, LMNB1, LMO4, LMX1A, LRIG1, LRP5, LRP6, LTBP3, MAP3K4, MAPK6, MBNL2, MBTD1, MDFI, MECOM, MECP2, MEOX1, MESP2,
MGAT2, MLLT3, MMP14, MSGN1, MTA1, MTF2, MTHFR, MTM1, MUSK, MYCN, MYF5, MYF6, MYH1, MYMK, MYOG, MYSM1, NACC1, NCDN, NDC1, NDRG2, NDUFS4, NEB, NELL1, NEU1, NFIX,
NKX3-2, NOG, NOTCH1, NOTCH3, NOTO, NPPC, NPR2, NPR3, NR6A1, NRARP, NSDHL, NSUN2, OAS1, PAPPA2, PARL, PAX1, PCGF2, PCMT1, PCSK5, PDGFC, PDGFRA, PDS5A, PDS5B, PEX3, PGAP1,
PHC1, PHC2, PHEX, PHF20, PHOSPHO1, PIP4K2B, PITX2, PKD1, PKDCC, PLA2G6, PLAGL1, PLCB1, PLP1, PLXND1, PNN, POFUT1, POLG, PORCN, PPIB, PPP5C, PRKD3, PRKG2, PRKN, PRRX1, PSAP,
PSEN1, PSIP1, PTCH1, PTH, PTHLH, PTK7, PTPN9, PYY, QRFPR, RAB23, RAI1, RARA, RARB, RARG, RB1, RC3H1, RETREG3, RING1, RIPPLY1, RIPPLY2, RLBP1, RNF2, ROR2, RPL24, RPL38,
RPS6KA3, RPS7, RTF1, RUNX3, RXRA, RYR1, SAMD4A, SCMH1, SCN8A, SEC23A, SELENON, SEMA3A, SETD1A, SETMAR, SF3B1, SFN, SFRP2, SGPL1, SGSH, SH3GL2, SH3PXD2B, SHH, SIK3, SIRT6, SIRT7,
SIX1, SKI, SLC18A3, SLC20A2, SLC25A21, SLC26A2, SLC30A5, SLC35D1, SLC39A13, SLC39A14, SLC44A5, SLX4, SMAD3, SMARCAD1, SMARCAL1, SMN1, SMS, SMURF2, SOX11, SOX5, SP3, SP7, SP8, SPG7, SPNS2,
SQSTM1, SSBP3, STAG1, STARD5, SULF1, SULF2, SUMF1, SUPV3L1, SUZ12, SYNE1, SYTL1, TACC3, TAPT1, TASP1, TBX1, TBX15, TBX18, TBX6, TBXT, TCF15, TENM4, TERC, TERT, TFAP2A, TGFB1,
TGFB2, TGFBR1, TGFBR2, THBS1, THBS2, TIMM23, TM9SF4, TMEM67, TNFRSF11A, TNFSF11, TOM1L2, TOP2B, TP53, TP63, TRAF4, TRAFD1, TRPM6, TRPS1, TSHZ1, TTC21B, TTN, TULP3, TWSG1, UBA2, UCHL1,
UNCX, USP14, VANGL2, VCP, VEGFA, WDR19, WFIKKN1, WNT3A, WNT5A, WNT7A, WNT9A, XBP1, XPNPEP1, ZBTB16, ZC3HC1, ZDHHC13, ZEB1, ZIC1, ZIC2, ZIC3, ZMPSTE24

Gene set: abnormal vertebral column morphology
any structural anomaly of the complete structure forming the rostral-caudal axis of the skeleton formed from the alternating segments of vertebra and intervertebral discs which support the spinal cord (Mammalian Phenotype Ontology, MP_0004703)
Link: http://www.informatics.jax.org/searches/Phat.cgi?id=MP:0004703
